Pendred syndrome
Homo sapiens, Enrichr library Rare Diseases AutoRIF ARCHS4 Predictions

Set type: genes associated with a disease
Resource: https://amp.pharm.mssm.edu/geneshot/

Genes (200):
ABCD1, ABHD12, ABR, ACADVL, ACP2, ACP5, ADAP2, AGPAT3, ALDH2, AMPD3, ANXA11, APH1A, APOE, ARHGAP31, ARHGEF10L, ARHGEF11, ASAH1, ATF3, BCL3, C16orf89, C1QA, C1QB, C1QC, C2, C3AR1,
CAPG, CCR1, CCR5, CCRL2, CD14, CD163, CD4, CD68, CD81, CEBPB, CHMP4B, CLCN7, CLDN23, CMKLR1, COL9A3, CREG1, CSF1R, CTD-2182N23.1, CTSA, CTSB, CTSD, CTSH, CTSL, CTSZ, CXCL16,
CYBB, CYFIP1, CYP27A1, DNM2, DRAM1, EMILIN2, ENG, FAM20C, FCGBP, FCGRT, FLVCR2, FOLR2, FOSL2, FOXE1, FPR3, FTL, FUCA1, FURIN, GAA, GAK, GM2A, GNS, GPNMB, GPR137B, GPR84,
GRAMD4, GRINA, GRN, GSN, H6PD, HEXB, HMOX1, HS1BP3, ICAM1, IER3, IFI30, IFNGR2, IL13RA1, IL1RN, INF2, INPP5J, IYD, KCNJ16, KCNQ1, KIAA0930, LAMP1, LGMN, LHFPL2, LILRB4, LILRB5,
LRP10, MAN2B1, MAPK13, MAPKAPK2, METRNL, MGAT1, MGAT4B, MINK1, MMP15, MMP19, MMP9, MSC, MVP, MYO1D, MYO9B, NAGLU, NBL1, NECTIN2, NFE2L2, NINJ1, NPC2, NPL, NR1H3, NUCB1, OGFR,
PACSIN2, PAX8, PDXK, PFKFB3, PI4K2A, PIM3, PKD2L1, PLA2G7, PLAUR, PLD3, PLEKHM2, PLEKHO2, PLXNB2, PNPLA6, POR, PPARD, PSAP, PXDC1, RAB20, RAB5C, RAB7B, RASSF4, RBM47, RNASE1, RNF19B,
RRBP1, RXRA, SBNO2, SCPEP1, SDF4, SELENOP, SIGLEC1, SIRPA, SLAMF8, SLC12A7, SLC15A3, SLC26A4, SLC26A7, SLC36A1, SLC37A2, SLC43A2, SLC49A3, SLCO2B1, SNX9, SPHK1, SPSB1, SQOR, SRC, STAB1, SUSD6,
TBC1D9B, TG, TICAM1, TJP2, TMBIM1, TMEM127, TMEM51, TMEM63B, TMT1A, TNFRSF14, TNIP1, TNS3, TOM1, TPCN1, TPO, TPP1, TREM2, TSHR, TYMP, UNC93B1, VSIG4, WDR81, ZC3H12A, ZDHHC5, ZSWIM8
